Organism: Caenorhabditis elegans
Source: WormBase anatomy annotations

Genes expressed here (8):
- chn-1 (E3 ubiquitin-protein ligase CHIP): uncertain, WBPaper00006537
- eff-1 (Protein kinase domain-containing protein): uncertain, WBPaper00005122
- hsp-43 (SHSP domain-containing protein): uncertain, WBPaper00004387
- mab-7 (Protein male abnormal 7): WBPaper00031131
- ram-5 (ZP domain-containing protein): WBPaper00004197
- rcan-1 (Calcipressin-like protein): uncertain, WBPaper00005829
- sin-3 (Paired amphipathic helix protein sin-3): WBPaper00029394
- unc-130 (Forkhead box protein unc-130): WBPaper00004380

Genes expressed here: uncertain, WBPaper00013489 (13):
- AH6.3 (uncharacterized protein)
- aptf-4 (Transcription factor aptf-4)
- ceh-48 (One cut domain family member)
- ces-2 (Transcription factor ces-2)
- cwp-1 (uncharacterized protein)
- cwp-2 (uncharacterized protein)
- cwp-3 (Coexpressed With Polycystins)
- cwp-4 (Coexpressed With Polycystins)
- egl-46 (Transcription factor egl-46)
- hlh-10 (Helix-loop-helix protein 10)
- srw-140 (G-protein coupled receptors family 1 profile domain-containing protein)
- tbb-4 (Tubulin beta-4 chain)
- twk-9 (Potassium channel domain-containing protein;TWiK family of potassium channels protein 9)

Structure: R2stL
Post-embryonic cell of pedigree V6L.papapapp, male sensory rays, structural cell.
Identifier: WBbt:0004038
Synonyms: V6L.papapapp
Parent terms: is a post-embryonic cell; is a ray structural cell; part of ray 2 left
